ZGPAT (zinc finger CCCH-type and G-patch domain containing)
Homo sapiens, ChIP-Atlas target genes

Method: ChIP-seq peaks within 1 kb of the transcription start site, averaged over public experiments; at most 1,000 genes are listed

Genes ranked by mean peak score (1000):
NPAS4, IQSEC3, XKR7, MTRNR2L2, CPLX2, HTR5A, MTRNR2L8, IRF9, MED23, CELSR3, WDR74, CHGB, RAB37, SLC45A4, BARHL1, INSM2, PEX3, ADAT2, STAT3, IPO4, PRMT5, PSMF1, CCDC88A, SMARCD2, DPY19L4,
RABGGTA, METTL9, STAT1, MTIF2, POLR3E, CDK5RAP1, NEURL2, CTSA, GLRA1, KATNA1, L1CAM, DCP1A, AURKAIP1, RPL27, HAAO, TIGD1, EIF4E2, SLC39A3, MTF2, STX16, NME1-NME2, NME1, NUF2, DRG2, SCAND1,
KANSL3, ZC3H6, RPS7, MRPL38, LHFPL5, SCFD1, DDX1, COPS8, BAIAP2, RBM45, MRPS23, CSTF1, AURKA, POLR2J3, DTD2, PLEKHM3, NOL7, GCFC2, VTA1, NMBR, PSMD3, PMS2, AIMP2, RWDD1, TMEM101,
MRPL44, LRRC59, USPL1, HMGB1, MRPL40, HIRA, IDH3B, INTS12, GSTCD, NRL, DCAF11, SF3B6, FAM228B, SNAP25, NHLRC1, CDIP1, MRPL3, KDM3A, CCAR2, TATDN3, NSL1, CCNL1, POLR2C, EIF2D, CRLS1,
TM9SF1, ZBTB45, GTF2H2C_2, STX18, MOB4, HPCA, IFT38, SSBP1, ZCCHC3, ZCCHC4, SLC25A10, IKZF3, VPS16, PCED1A, SNRPB, ATR, ZNF76, TMEM222, G6PC3, GTF2H2, UCKL1, WDR36, TRIP4, SLC44A1, GTF3C3,
GTF2H2C, PKP4, SNX17, EIF2B4, ZSCAN12, WASHC2C, SIRT4, NDUFAB1, ETV4, CYB5R4, AARS2, MFF, CPPED1, SRRM3, CCNC, TMEM242, SURF6, TMEM230, PET117, KAT14, BLOC1S5, FRG1, ABCC6, DDX18, AGMAT,
RNASEH1, HEATR5A, GORASP2, MRPS31, PPIL4, UBE2Q1, ARL6IP1, USP32, GARS1, MRPL58, CUL7, STK4, NCOA3, TRPC4AP, C1orf115, ZNF337, NOL11, FAM227B, DTWD1, SF3A3, RBM28, TUFM, SH2B1, EAPP, DYNLT2,
ERMARD, COPS7B, OPA1, TSN, SEC14L1, GSPT1, HBQ1, KIF16B, SNRPB2, ASB6, ZNF23, POLDIP3, NCBP3, NSFL1C, TMEM106B, VGF, RAB5IF, RBM12, POFUT3, CPNE1, RTF2, LOC110384692, C4B_2, C4B, C4A,
HDAC4, KCTD5, WTAP, SOD2, RSPH3, CDC73, PABPN1, NFKBIA, SLC35H1, NFAT5, CRBN, TMA16, LEMD3, TMEM41A, UBFD1, PPP4R3B, EARS2, PRPF6, SPNS1, DHX8, VARS2, TSPAN10, TACO1, NUS1, NPLOC4,
NDUFS7, NTSR2, C6orf89, DSP, H4C11, RANBP2, COMMD2, ACYP2, SNRPD1, EEF2K, DCAF10, ARHGEF1, H4C12, WFDC3, TRIB1, DNTTIP1, PPP1R3C, TTPAL, RPS15, TRMT6, MCM8, TMEM186, PMM2, ALG10B, UBA52,
SLC33A1, SLC7A6OS, PRMT7, ANKRD36, WDR11, MDM4, DBI, C2orf76, POLR1H, HINT3, ERLEC1, ASB3, EXOSC6, CYP20A1, AAR2, ABCF1, TEFM, LTV1, EFTUD2, DNAAF19, PA2G4, LDAH, TTC4, TOMM22, FAM177A1,
FITM2, DDX19A, CAMLG, TOB2, KDM1A, E2F6, MARCHF7, SLX1B, SLX1A, PCBP2, SACK1D, BOLA2B, BOLA2, RBSN, LTBR, GOSR2, ZER1, COPS7A, BRMS1L, HECTD1, HPCAL1, ANKRD36C, ZNF219, GINS1, DYNLRB2,
CCDC107, NUBP1, EDC4, THTPA, HSPE1-MOB4, HSPE1, HSPD1, POLR2J, FRA10AC1, ZNF165, SLC35E2A, RPP21, NDUFAF5, ESF1, SLC24A1, RMND1, INTS14, DCPH1, SEC13, LDHA, TRAF6, RAG1, NOC4L, DDX51, THOC5,
MIA2, NRSN2, CLTC, ZNF554, HIRIP3, COQ9, CIAPIN1, FOXN2, CCDC59, LARP1, TRDMT1, RPS20, SNAP47, JMJD4, AP3S2, SGF29, NUP54, CMTR2, DIAPH1, HEXA, COMMD1, CCT4, GOT2, TINF2, RANBP3,
VCPKMT, TBL3, SMG8, RTTN, SPHK2, RPL18, ANGEL1, RBL1, PGRMC2, CWC25, APMAP, DCLRE1B, AP4B1, THUMPD1, PRICKLE4, FRS3, LUC7L, HDAC2, SEC23A, MCOLN1, ACTR3, EXOC2, AP5S1, TXNIP, RAD54L2,
MRPL45, GSTA4, REXO4, SLC9B1, SKIC2, NELFE, HUS1, PPP6R1, MYH7B, GSS, SLC9A8, NOP9, DHRS1, BOLA2-SMG1P6, NDUFS3, KBTBD4, FOXQ1, USP15, ERLIN2, AIFM2, RPS15A, NOC3L, NARF, SMIM26, RRN3,
OTUD7B, CHRNB2, SLC30A6, ADPRS, ZNF425, ZNF398, TRMO, RNPS1, SLC35A3, SIRT1, R3HCC1, UBE2F, DHRS4L2, DSTYK, TAF1B, SRCAP, LOC730183, ATP5MC2, TBCB, POLR2I, SDHAF3, AATF, TRMT2A, SMIM12, RANBP1,
AP1G2, MAPK8IP2, H4C3, STMN3, CX3CL1, CUL9, WDR27, RPL37, MDP1, GZF1, C6orf120, PSMD9, HPD, SEC24A, LATS1, STT3B, PARP2, IST1, MCM7, AP4M1, SULT1A4, SULT1A3, ARL14EP, POLR3D, CCDC150,
SHC2, JAML, ECI1, SMIM8, KCTD18, H4C15, H4C14, NABP1, LRP6, KMT2C, HDDC2, ITGB3BP, EFCAB7, TOP3B, SRP54, PALB2, FAM76B, DCTN5, CEP57, TBCD, SRFBP1, POR, MTHFD2L, TDRD7, MARCHF8,
HPR, KNL1, MAPKAPK3, CISH, GALK2, COPS2, TRAPPC6B, RETSAT, HP, FLOT1, WDFY1, HEMK2, FUT5, PTPN4, ARL8B, TANK, OXA1L, HNMT, SPAG16, ATXN2L, YARS1, S100PBP, TCEA2, STAM2, ZGPAT,
UTP3, TOMM34, ARFRP1, ZMPSTE24, TMEM170A, C7orf25, ANKRD40, SECISBP2L, VNN3P, LAMP1, KLHL20, ALG10, SEPTIN9, MIEN1, NSUN5, BUD13, FUS, WHR1, PARL, GTF2H3, EIF2B1, DXO, CTDP1, C10orf88, MTHFD1L,
DHRS4, ZFP1, TEX10, DDX59, CTNNB1, CHMP4B, TAB1, NUCLEOLIN, MST1, ALG1, PAFAH2, CIPC, MAN2C1, EPB41L5, PCID2, CUL4A, TOR1AIP1, NBPF1, HPS5, GTF2H1, HTRA2, EIF2B3, TSFM, TSEN15, SLC25A21,
SEC62, PPP1R11, APPBP2, TEX14, RAD51C, STOML2, SLX9, PEX39, ATAD5, TRAK2, STRADB, ROMO1, NFS1, DUS2, DDX28, ZNG1B, ZNF335, TSSC4, ERCC5, CRKL, CCDC92B, TMEM18, THEM4, RUSF1, PUM2,
MPHOSPH6, ZNF26, PIP4K2B, SLC25A13, PPARD, PMPCB, FBXW2, UBOX5, FASTKD5, BIRC6, TOX4, RAB2B, XTBD1, KNOP1, SUMF1, NECAP2, DNAJC22, RIMOC1, VSNL1, TTC17, GDAP1, ENTPD6, HNRNPD, ATP7B, ALG11,
SLC25A36, ENDOV, ESCO1, ZKSCAN2, PHF1, NKIRAS2, EDEM2, MTERF1, DDX46, CSNK1D, TRIM44, EMC8, COX4I1, CHMP4A, UQCC6, SMAD5, CERS6, ATG16L1, UCHL5, RPL31, RO60, METTL3, TBC1D13, ZFPL1, MXD1,
COIL, CDCA5, USP30, HMGN4, CHD8, TCAIM, G2E3, CLEC16A, ZNF212, COG2, CGGBP1, C3orf38, RBBP5, PPP2R3B, LNPEP, CZIB, ABCA3, DNMT3A, RFESD, TTI1, SUPT7L, SLC4A1AP, RPRD1B, DPP8, AMZ2,
TMEM14B, SNRPC, NUP153, SUPT3H, B3GAT3, USP36, PKN2, DHDDS, CEP295, TAOK2, SNF8, MRPL16, RPL23, CLK1, TRMT61B, MAVS, AGK, ADPGK, VPS33A, TUBGCP3, TAF3, RTEL1, HIBCH, AQR, ZBTB9,
WWOX, TM9SF4, KRR1, HES3, FOXJ3, COX16, COMMD4, TPD52L2, RSAD1, DYM, CMTR1, PSMA6, HES1, C14orf119, ACIN1, SPTLC1, SCAP, RDH14, DUS1L, SNRPE, IQCH, ARK2N, AAGAB, DPP9, CNPY3,
BOD1L1, ANKAR, NCOA7, MANBAL, IL1RN, RPS12, BMS1, ZNF721, VPS29, RPL29, RAD9B, PIGG, EXD2, CHRM4, ZBTB40, APOB, SPRYD7, LRP2BP, ANKRD37, TSC1, SLC25A51, RMND5A, INO80B, HAUS4, GFI1B,
DDX19B, USP19, PYURF, PIGY, LOC112694756, HERC3, CDK5RAP3, ZNF286A, KDSR, C18orf21, VIRMA, MMUT, CENPQ, AKAP1, NAA20, TRIM74, FBXO33, ZNF292, TMEM9, TAS1R1, NOL9, MAPK1IP1L, ETFDH, C4orf46, ZNF391,
PTPRS, EPHA10, UBR4, TMEM181, ITGB1BP1, GXYLT1, CPSF3, YWHAB, TOMM6, PIKFYVE, PIGU, CLK3, ZNF180, TTI2, SNRNP70, RPL10A, PRRC2A, NGEF, DNAJC10, AKAP11, ABHD16A, YTHDF1, NOP14, MRPL24, KAT5,
GRK4, EBAG9, ZFYVE27, RCL1, XYLB, PPIP5K2, POLR3B, GTF3C6, GIN1, HAL, ZNF846, UGGT1, CLUH, UQCC4, BNIP1, ASXL1, ZSWIM7, ZNF3, TTC19, STK35, PIK3R3, CGRRF1, UNC50, RFC1, DDX41,
CYCS, COA5, STK25, PIGO, CYLD, CCDC50, HPN, ZNF48, KIF15, KIAA1143, ALDH3A2, RBMS1, RAD9A, COG7, ABCB6, TMEM208, SNX5, PCCA, MGME1, FBXL9P, DRC8, PTDSS1, MTERF3, DDX42, DARS1,
CTNNBL1, CENPS-CORT, CENPS, CCDC47, SSNA1, MAZ, KAT7, GLG1, ANKRD46, ANAPC2, PDRG1, CNEP1R1, ZNF451, TMED2, STRADA, SF3B5, POLR3F, NKD1, DZANK1, KIFC1, GOPC, TERF2, WDR45B, SCNM1, SAAL1,
LYSMD1, TRAM1, TASOR, RMDN2, ZNF843, MRPS15, CASC3, SRP19, GPX1, CLCN7, VPS28, REPS1, TRIM27, SF3A2, SEZ6, SETD6, PTCD1, PLEKHJ1, EIF1B, CPSF4, UGT2B10, TBPL1, SRSF6, CUTA, ADRM1,
ADISSP, TDP2, RNF24, POLE4, BRWD1, ATXN1L, ACOT13, TXNDC15, RRP15, RPL38, REXO5, PRKN, PACRG, NCOA2, GID8, ERI2, DIDO1, CCDC34, ATAD2B, SDR39U1, PPA2, NFYC, FANCD2, COPS6, CCDC148,
AGT, ZNF248, SLC30A5, DHRS4L1, TPRKB, RBM18, MRRF, MRM3, GLOD4, FAM133B, NUP62, KBTBD7, IPO13, IL4I1, CNPPD1, ATIC, ATF5, UQCC1, COPS4, YIPF2, TPK1, TIMM29, RABL2B, PCNA, ARHGEF12,
ZNF747, ZNF621, IMPDH2, IL15RA, CCN2, C2, TOR1A, IQGAP2, WASHC5, TMEM216, SCRIB, RAD50, PNPT1, NSMCE2, FDXACB1, EIF4A1, CFAP68, ALDOA, ZMYND8, CNTRL, C5, AVPI1, ZNF696, STARD4, SACM1L,
RUVBL1, MBTPS1, LIN54, TCF12, GDI2, ANKEF1, ITFG2, ILF3, DCLRE1C, ATP6V0D1, TNFRSF21, MRPL27, FKBP1A, EME1, EEF2KMT, ACAD9, TF, PPM1H, BIRC5, PRELID2, OSBPL6, NAMPT, MFAP3, FAM114A2, IFT56,
PSMG3, PRMT3, NR0B2, SPOP, TIGD6, RUNDC3A, NUP107, NME6, HMGXB3, UBE2Z, LARS2, ZNF232, TTC5, RINT1, LSM2, KPNB1, BCL2L11, NDUFAF1, GDAP1L1, CCZ1B, VMA12, POLDIP2, MLLT6, SECISBP2, HEBP2
